autosomal recessive nonsyndromic deafness 9
Mus musculus, Alliance of Genome Resources disease annotations

An autosomal recessive nonsyndromic deafness that is characterized by prelingual onset with usually severe to profound, stable hearing loss and has material basis in mutation in the OTOF gene on chromosome 2p23.

Identifier: DOID:0110535
Synonyms: AUDITORY NEUROPATHY SPECTRUM DISORDER; autosomal recessive deafness 9; AUTOSOMAL RECESSIVE NONSYNDROMIC HEARING LOSS 9; DFNB9; NEUROSENSORY NONSYNDROMIC RECESSIVE DEAFNESS 9; NRSD9
Parent terms: is a autosomal recessive nonsyndromic deafness; is a Auditory Neuropathy
Evidence codes: IEA electronic annotation; TAS traceable author statement

Associated genes (1):
- Otof (otoferlin): implicated, TAS (Otof<tm1Ugds>) PMID:17055430; TAS (Otof<deaf5Jcs>) PMID:17967520 | implicated via orthology, IEA based on OTOF (Hsa)
